Organism: Homo sapiens
Source: Human Phenotype Ontology gene annotations

Genes with this phenotype in their diseases (1):
- TP63 (tumor protein p63): EEC syndrome (ORPHA:1896, frequent)

Further genes annotated to more specific terms (235):
ABCA12, ACOX1, ACTB, ACTG1, ADA2, AHI1, AKT3, ALX3, ARL13B, ARL3, ARL6, ARMC9, ARVCF, B9D1, B9D2, BBS1, BBS12, BBS2, BBS9, BCOR, BHLHA9, BLM, BMPR1B, BRPF1, C2CD3,
CANT1, CBY1, CC2D2A, CCDC22, CCDC28B, CCND2, CD96, CDC45, CEP104, CEP120, CEP290, CEP41, CFAP418, CHD7, CHN1, CHSY1, CIBAR1, CILK1, COMT, CPLANE1, CPLX1, CSPP1, CTBP1, CTNNB1, DACT1,
DDX59, DHCR7, DPYSL5, DVL1, DYNC2H1, DYNC2I1, DYNC2I2, DYNC2LI1, DYNLT2B, EBP, EFNB1, EFTUD2, ESCO2, EVC, EVC2, EXTL3, FAM149B1, FANCA, FANCC, FANCD2, FANCE, FGF10, FGFR2, FGFR3, FGFRL1,
FLI1, FLNA, FLNB, FLVCR1, GATA1, GDF5, GeneID:105804841, GJA1, GJA5, GJA8, GLI1, GLI2, GLI3, GP1BB, GPC3, GPC4, HEATR3, HEPACAM, HESX1, HIRA, HOXA13, HOXD13, HYLS1, IFT140, IFT172,
IFT27, IFT74, IFT80, INPP5E, INTU, JMJD1C, KATNIP, KIAA0586, KIAA0753, KIAA0825, KIF7, LBR, LEF1, LEMD3, LETM1, LHX3, LHX4, LMBR1, LZTFL1, MAFB, MAP3K20, MAX, MBTPS2, MEGF8, MKKS,
MKS1, NAA10, NEK1, NELFA, NPHP1, NSD2, NUP107, OFD1, OTUD5, PAH, PDE6D, PHF8, PIBF1, PIGG, PIK3CA, PIK3R2, PLAA, PNPLA6, PORCN, POU1F1, PPP2R3C, PRKACA, PRKACB, PROP1, PTEN,
PUF60, RAB23, RAB34, RAI1, RBM10, RNU4ATAC, ROR2, RPGRIP1, RPGRIP1L, RPL11, RPL15, RPL18, RPL26, RPL27, RPL31, RPL35, RPL35A, RPL5, RPL8, RPL9, RPS10, RPS15A, RPS17, RPS19, RPS20,
RPS24, RPS26, RPS27, RPS28, RPS29, RPS7, RREB1, SALL1, SALL4, SC5D, SCNM1, SEC24C, SETBP1, SETD5, SF3B2, SH2B1, SHH, SHMT2, SMO, SMOC1, SUFU, TBC1D32, TBX1, TBX3, TBX5,
TCTN1, TCTN2, TCTN3, TFAP2A, TFAP2B, TGFBR1, TMCO1, TMEM107, TMEM138, TMEM216, TMEM218, TMEM231, TMEM237, TMEM67, TOGARAM1, TOPORS, TSR2, TTC21B, TWIST1, TXNDC15, UBE2T, UFD1, VPS35L, WASHC5, WDPCP,
WDR19, WDR35, WHCR, WNT5A, WNT7A, ZIC3, ZNF141, ZNF423, ZNF699, ZRSR2

Phenotype: Duplication of hand bones
Identifier: HP:0004275
Parent terms: is a Abnormal hand morphology; is a Duplication of bones involving the upper extremities
Child terms with annotated genes: Accessory carpal bones (2); Duplication of phalanx of hand (234)
